LY-294002
Homo sapiens, Probes & Drugs

Targets (51):
- ALDH1A1 (aldehyde dehydrogenase 1 family member A1): biochemical pActivity 4.5
- ALOX15 (arachidonate 15-lipoxygenase): biochemical pActivity 4.4
- BLM (BLM RecQ like helicase): biochemical pActivity 7.3
- BRD2 (bromodomain containing 2): biochemical pActivity 4.91
- BRD3 (bromodomain containing 3): inhibitor; biochemical pActivity 6.03; cellular pActivity 4.86
- BRD4 (bromodomain containing 4): inhibitor; biochemical pActivity 5.74; cellular pActivity 4.91
- BRDT (bromodomain testis associated): biochemical pActivity 4.91
- CACNA1C (calcium voltage-gated channel subunit alpha1 C): cellular pActivity 4.92
- CACNB2 (calcium voltage-gated channel auxiliary subunit beta 2): cellular pActivity 4.92
- CDK8 (cyclin dependent kinase 8): biochemical pActivity 5.5
- CSNK2A1 (casein kinase 2 alpha 1): cellular pActivity 5.16
- CSNK2A2 (casein kinase 2 alpha 2): cellular pActivity 5.16
- CSNK2B (casein kinase 2 beta): cellular pActivity 5.16
- CYP1A2 (cytochrome P450 family 1 subfamily A member 2): biochemical pActivity 6.25; cellular pActivity 6.0
- CYP2C19 (cytochrome P450 family 2 subfamily C member 19): biochemical pActivity 5.0
- CYP2C9 (cytochrome P450 family 2 subfamily C member 9): biochemical pActivity 4.4
- CYP2D6 (cytochrome P450 family 2 subfamily D member 6 (gene/pseudogene)): biochemical pActivity 4.6
- CYP3A4 (cytochrome P450 family 3 subfamily A member 4): biochemical pActivity 5.15
- GMNN (geminin DNA replication inhibitor): biochemical pActivity 5.0
- GSK3B (glycogen synthase kinase 3 beta): cellular pActivity 5.09
- HIF1A (hypoxia inducible factor 1 subunit alpha): biochemical pActivity 5.1
- HSD17B10 (hydroxysteroid 17-beta dehydrogenase 10): biochemical pActivity 4.4
- HTR2A (5-hydroxytryptamine receptor 2A): cellular pActivity 5.82
- HTR2B (5-hydroxytryptamine receptor 2B): cellular pActivity 4.53
- HTR2C (5-hydroxytryptamine receptor 2C): cellular pActivity 6.14
- KDM4E (lysine demethylase 4E): biochemical pActivity 4.43
- LMNA (lamin A/C): biochemical pActivity 5.15
- MTOR (mechanistic target of rapamycin kinase): biochemical pActivity 5.46; cellular pActivity 5.43
- NFKB1 (nuclear factor kappa B subunit 1): biochemical pActivity 5.15
- PDE2A (phosphodiesterase 2A): biochemical pActivity 4.4
- PDE3A (phosphodiesterase 3A): biochemical pActivity 4.0
- PDE3B (phosphodiesterase 3B): biochemical pActivity 4.0
- PDE5A (phosphodiesterase 5A): cellular pActivity 5.02
- PIK3C2A (phosphatidylinositol-4-phosphate 3-kinase catalytic subunit type 2 alpha): biochemical pActivity 4.57
- PIK3C2B (phosphatidylinositol-4-phosphate 3-kinase catalytic subunit type 2 beta): biochemical pActivity 5.68; cellular pActivity 5.68
- PIK3CA (phosphatidylinositol-4,5-bisphosphate 3-kinase catalytic subunit alpha): inhibitor; biochemical pActivity 6.7; cellular pActivity 5.62
- PIK3CB (phosphatidylinositol-4,5-bisphosphate 3-kinase catalytic subunit beta): inhibitor; biochemical pActivity 6.57; cellular pActivity 6.22
- PIK3CD (phosphatidylinositol-4,5-bisphosphate 3-kinase catalytic subunit delta): inhibitor; biochemical pActivity 6.4; cellular pActivity 6.24
- PIK3CG (phosphatidylinositol-4,5-bisphosphate 3-kinase catalytic subunit gamma): inhibitor; biochemical pActivity 5.72; cellular pActivity 5.8
- PIK3R1 (phosphoinositide-3-kinase regulatory subunit 1): biochemical pActivity 5.85
- PIK3R2 (phosphoinositide-3-kinase regulatory subunit 2): biochemical pActivity 6.13
- PIM1 (Pim-1 proto-oncogene, serine/threonine kinase): biochemical pActivity 5.4
- PIM3 (Pim-3 proto-oncogene, serine/threonine kinase): biochemical pActivity 5.85
- PLK1 (polo like kinase 1): biochemical pActivity 5.69
- PLK2 (polo like kinase 2): biochemical pActivity 4.8
- PLK3 (polo like kinase 3): biochemical pActivity 4.06; cellular pActivity 5.52
- PMP22 (peripheral myelin protein 22): biochemical pActivity 4.92
- PRKDC (protein kinase, DNA-activated, catalytic subunit): biochemical pActivity 5.84; cellular pActivity 5.82
- SMN1 (survival of motor neuron 1, telomeric): biochemical pActivity 4.9
- THPO (thrombopoietin): biochemical pActivity 5.0
- TSHR (thyroid stimulating hormone receptor): biochemical pActivity 4.8
